Organism: Homo sapiens
Source: Harmonizome dataset GO Molecular Function Annotations 2023
Set type: molecular function
Association: gene-molecular function associations from curated gene annotations
Measurement: association by literature curation

Genes (15):
- GPR171 (G protein-coupled receptor 171)
- GPR34 (G protein-coupled receptor 34)
- GPR87 (G protein-coupled receptor 87)
- P2RX1 (purinergic receptor P2X 1)
- P2RX2 (purinergic receptor P2X 2)
- P2RX3 (purinergic receptor P2X 3)
- P2RX4 (purinergic receptor P2X 4)
- P2RX5 (purinergic receptor P2X 5)
- P2RX6 (purinergic receptor P2X 6)
- P2RX7 (purinergic receptor P2X 7)
- P2RY1 (purinergic receptor P2Y1)
- P2RY12 (purinergic receptor P2Y12)
- P2RY13 (purinergic receptor P2Y13)
- P2RY14 (purinergic receptor P2Y14)
- PTAFR (platelet activating factor receptor)

Gene list: purinergic nucleotide receptor activity
Combining with a purine nucleotide and transmitting the signal from one side of the membrane to the other to initiate a change in cell activity. (Gene Ontology, GO_0001614)
Link: http://amigo.geneontology.org/amigo/term/GO:0001614
